acetylcholine signaling pathway via nicotinic acetylcholine receptor
Rattus norvegicus, Rat Genome Database Pathway Ontology annotations

Activation of the pentameric ionotropic nicotinic acetylcholine receptor leads to membrane depolarization and subsequent excitatory transmission. A salient feature of presynaptic signaling is promoting the release of various neurotransmitters depending on the neuron expressing the receptors.

Identifier: PW:0000842
Parent terms: is a acetylcholine signaling pathway
Evidence codes: ISO sequence orthology

Genes annotated directly (25):
- Chat (choline O-acetyltransferase): ISO PMID:23677775
- Chrnb2 (cholinergic receptor nicotinic beta 2 subunit): ISO PMID:19126755
- Chrna5 (cholinergic receptor nicotinic alpha 5 subunit): ISO PMID:19126755
- Chrnb3 (cholinergic receptor nicotinic beta 3 subunit): ISO PMID:19126755
- Rapsn (receptor-associated protein of the synapse): ISO PMID:23032192
- Dok7 (docking protein 7): ISO PMID:23032192
- Chrng (cholinergic receptor nicotinic gamma subunit): ISO PMID:19126755; ISO PMID:23032192
- Chrna2 (cholinergic receptor nicotinic alpha 2 subunit): ISO PMID:19126755
- Chrne (cholinergic receptor nicotinic epsilon subunit): ISO PMID:19126755; ISO PMID:23032192
- Chrna6 (cholinergic receptor nicotinic alpha 6 subunit): ISO PMID:19126755
- Chrna10 (cholinergic receptor nicotinic alpha 10 subunit): ISO PMID:19126755
- Chrna1 (cholinergic receptor nicotinic alpha 1 subunit): ISO PMID:19126755; ISO PMID:23032192
- Ache (acetylcholinesterase): ISO PMID:17786266
- Chrna4 (cholinergic receptor nicotinic alpha 4 subunit): ISO PMID:19126755
- Chrnb4 (cholinergic receptor nicotinic beta 4 subunit): ISO PMID:19126755
- Chrna9 (cholinergic receptor nicotinic alpha 9 subunit): ISO PMID:19126755
- Chrna7 (cholinergic receptor nicotinic alpha 7 subunit): ISO PMID:19126755
- Lrp4 (LDL receptor related protein 4): ISO PMID:23032192
- Slc5a7 (solute carrier family 5 member 7): ISO PMID:23677775
- Chrnb1 (cholinergic receptor nicotinic beta 1 subunit): ISO PMID:19126755; ISO PMID:23032192
- Agrn (agrin): ISO PMID:23032192
- Chrna3 (cholinergic receptor nicotinic alpha 3 subunit): ISO PMID:19126755
- Chrnd (cholinergic receptor nicotinic delta subunit): ISO PMID:19126755; ISO PMID:23032192
- Slc18a3 (solute carrier family 18 member A3): ISO PMID:23677775
- Musk (muscle associated receptor tyrosine kinase): ISO PMID:23032192
